Set: high-density lipoprotein particle binding
Species: Homo sapiens
Database: Harmonizome dataset GO Molecular Function Annotations 2015
Description: Interacting selectively and non-covalently with high-density lipoprotein particle, a lipoprotein particle with a high density (typically 1.063-1.21 g/ml) and a diameter of 5-10 nm that contains APOAs and may contain APOCs and APOE. (Gene Ontology, GO_0008035)
Link: http://amigo.geneontology.org/amigo/term/GO:0008035
Set type: molecular function

Genes (8):
LRP8, APOA1, APOL2, APOL5, SCARB1, APOA2, GPIHBP1, CD36
